poly(A) binding
Drosophila melanogaster, Gene Ontology annotations

Binding to a sequence of adenylyl residues in an RNA molecule, such as the poly(A) tail, a sequence of adenylyl residues at the 3' end of eukaryotic mRNA.

Identifier: GO:0008143
Synonyms: poly(A) binding, within an RNA molecule; poly(rA) binding; poly-A binding; polyadenylate binding
Parent terms: is a poly-purine tract binding
Aspect: molecular function
Evidence codes: IBA biological aspect of ancestor; IDA direct assay; IEA electronic annotation; ISS sequence or structural similarity; TAS traceable author statement

Genes annotated directly (5):
- CG4612 (uncharacterized protein): enables, IBA; ISS PMID:10908584
- Ddx1 (Dead-box-1): enables, ISS
- Nab2 (Nuclear polyadenosine RNA-binding 2): enables, IDA PMID:21734151; IEA; IBA
- pAbp (poly(A) binding protein): enables, TAS PMID:11700288; IDA PMID:16198293; IBA; ISS PMID:10908584
- Pabp2 (Pabp2): enables, IDA PMID:10481015; IDA (has input osk; part of nuclear-transcribed mRNA poly(A) tail shortening; occurs in cytosol; has input CycB) PMID:16198293; IBA; ISS PMID:10908584

Genes annotated directly: enables, IBA (4):
- ssx (sister-of-Sex-lethal)
- Sxl (Sex lethal)
- shep (alan shepard)
- PAN3 (Poly(A) specific ribonuclease subunit PAN3)
